Compound: PMID24440480C3
Species: Homo sapiens
Database: Probes & Drugs

Targets (4):
- PADI2 (peptidyl arginine deiminase 2): biochemical pActivity 5.8
- PADI1 (peptidyl arginine deiminase 1): biochemical pActivity 6.02
- PADI3 (peptidyl arginine deiminase 3): biochemical pActivity 6.89
- PADI4 (peptidyl arginine deiminase 4): biochemical pActivity 5.44
